BAT3 complex
Arabidopsis thaliana, Gene Ontology annotations

A protein complex found in mammals that transfers tail-anchored (TA) proteins from SGTA to GET3 (ASNA1/TRC4) for targeting to the endoplasmic reticulum membrane. Also chaperones polypeptides from the endoplasmic reticulum retrotranslocation machinery to the proteasome, maintaining the solubility of substrates to improve ER-associated protein degradation (ERAD). Consists of BAG6 (BAT3) and its cofactors GET4 (TRC35) and UBL4A.

Identifier: GO:0071818
Synonyms: Bag6 complex; BAG6-UBL4A-TRC35 complex
Parent terms: is a ER membrane insertion complex
Aspect: cellular component
Evidence codes: IBA biological aspect of ancestor

Genes annotated directly (2):
- AT5G11080 (Ubiquitin-like superfamily protein): part of, IBA
- AT5G25270 (Ubiquitin-like superfamily protein): part of, IBA
